retina outer nuclear layer degeneration
Rattus norvegicus, Rat Genome Database, Mammalian Phenotype annotations

a retrogressive impairment or destruction of the retinal layer that contains the nuclei and cell bodies of rods and cones

Identifier: MP:0008518
Synonyms: retina ONL degeneration; retinal ONL degeneration; retinal outer nuclear layer degeneration
Parent terms: is a abnormal retina outer nuclear layer morphology

Genes whose perturbation gives this phenotype (2):
- Pde6b (phosphodiesterase 6B): PMID:31009522
- Myo15a (myosin XVA): PMID:21479269
